Organism: Homo sapiens
Source: Harmonizome dataset HMDB Metabolites of Enzymes
Set type: metabolite
Association: protein-metabolite associations by manual literature curation
Measurement: association by literature curation

Genes (34):
APOA1 APOA4 APOA5 APOB APOC3 APOE CD36 CEL CES1 CETP CPT1A CPT1B CPT2 DGAT1 DGAT2 LIPA LIPC LIPE LIPF LIPG LPL MGLL MOGAT1 MOGAT2 MOGAT3
MTTP P4HB PLB1 PNLIP PNLIPRP1 PNLIPRP2 PNPLA3 PNPLA4 SLC27A1

Gene list: TG(14:0/24:1(15Z)/20:2n6)
Link: http://www.hmdb.ca/metabolites/HMDB42498
